NPAS1 (Homo sapiens): relations recorded in curated interaction databases

NPAS1 interacts with ABCF3 (BioGRID) [PMID 33961781]; ACTR5 (BioGRID) [PMID 33961781]; ACTR8 (BioGRID) [PMID 33961781]; ADAR (BioGRID) [PMID 33961781]; AKAP1 (IntAct/BioGRID) [PMID 28514442, 33961781]; AKAP10 (BioGRID) [PMID 33961781]; AKAP11 (BioGRID) [PMID 33961781]; ANAPC5 (BioGRID) [PMID 33961781]; ANAPC7 (BioGRID) [PMID 33961781]; ANKHD1 (BioGRID) [PMID 33961781]; ANKLE2 (BioGRID) [PMID 33961781]; ANKRD11 (BioGRID) [PMID 33961781]; ANKS1A (BioGRID) [PMID 33961781]; APAF1 (BioGRID) [PMID 33961781]; ARAP3 (BioGRID) [PMID 33961781]; ARHGAP4 (BioGRID) [PMID 33961781]; ARHGEF1 (BioGRID) [PMID 33961781]; ARNT (BIND/IntAct/BioGRID) [PMID 15635607, 28514442, 33961781]; ARNT2 (IntAct/BioGRID) [PMID 28514442, 33961781]; ATG2B (IntAct/BioGRID) [PMID 28514442, 33961781]; BAG2 (BioGRID) [PMID 33961781]; BAG3 (BioGRID) [PMID 33961781]; BLTP3A (BioGRID) [PMID 33961781]; BRAT1 (BioGRID) [PMID 33961781]; CAMK2D (BioGRID) [PMID 33961781].
NPAS1 interacts with CAMK2G (BioGRID) [PMID 33961781]; CAMKK2 (BioGRID) [PMID 33961781]; CASKIN2 (BioGRID) [PMID 33961781]; CASP2 (BioGRID) [PMID 33961781]; CCND1 (BioGRID) [PMID 33961781]; CCZ1 (BioGRID) [PMID 33961781]; CCZ1B (BioGRID) [PMID 33961781]; CDC42EP1 (BioGRID) [PMID 33961781]; CDK11B (BioGRID) [PMID 33961781]; CDK4 (BioGRID) [PMID 33961781]; CHTF18 (BioGRID) [PMID 33961781]; CHUK (BioGRID) [PMID 33961781]; CIAO1 (BioGRID) [PMID 33961781]; CIBAR1 (BioGRID) [PMID 33961781]; CKS2 (BioGRID) [PMID 33961781]; COASY (BioGRID) [PMID 33961781]; CRYBG3 (IntAct/BioGRID) [PMID 28514442]; DDX20 (BioGRID) [PMID 33961781]; DHFR (BioGRID) [PMID 33961781]; DHX32 (BioGRID) [PMID 33961781]; DNAAF5 (BioGRID) [PMID 33961781]; DNAJB4 (BioGRID) [PMID 33961781]; DNAJB5 (IntAct/BioGRID) [PMID 28514442, 33961781]; DNAJB6 (BioGRID) [PMID 33961781]; DNAJC7 (BioGRID) [PMID 33961781].
NPAS1 interacts with DSN1 (BioGRID) [PMID 33961781]; DVL2 (BioGRID) [PMID 33961781]; EDRF1 (BioGRID) [PMID 33961781]; EHBP1L1 (BioGRID) [PMID 33961781]; EIF4E2 (BioGRID) [PMID 33961781]; EIF4ENIF1 (BioGRID) [PMID 33961781]; ERF (BioGRID) [PMID 33961781]; ESRP2 (BioGRID) [PMID 33961781]; ETV3 (BioGRID) [PMID 33961781]; FAM83D (IntAct/BioGRID) [PMID 28514442, 33961781]; FAM83H (BioGRID) [PMID 33961781]; FAM98C (BioGRID) [PMID 33961781]; FANCA (BioGRID) [PMID 33961781]; FBXL6 (BioGRID) [PMID 33961781]; FBXO7 (BioGRID) [PMID 33961781]; FCSK (BioGRID) [PMID 33961781]; FOXK1 (BioGRID) [PMID 33961781]; FOXK2 (BioGRID) [PMID 33961781]; GAK (BioGRID) [PMID 33961781]; GAPVD1 (BioGRID) [PMID 33961781]; GIGYF2 (BioGRID) [PMID 33961781]; GPAT2 (BioGRID) [PMID 33961781]; GPSM1 (BioGRID) [PMID 33961781]; GRIPAP1 (BioGRID) [PMID 33961781]; HAUS3 (BioGRID) [PMID 33961781].
NPAS1 interacts with HAUS5 (BioGRID) [PMID 33961781]; HAUS6 (IntAct/BioGRID) [PMID 28514442, 33961781]; HAUS7 (BioGRID) [PMID 33961781]; HAUS8 (BioGRID) [PMID 33961781]; HAX1 (BioGRID) [PMID 33961781]; HDAC3 (BioGRID) [PMID 33961781]; HDLBP (BioGRID) [PMID 33961781]; HELZ (BioGRID) [PMID 33961781]; HERC1 (BioGRID) [PMID 33961781]; HJURP (BioGRID) [PMID 33961781]; HOOK1 (BioGRID) [PMID 33961781]; HOOK2 (BioGRID) [PMID 33961781]; HPS6 (BioGRID) [PMID 33961781]; HSF1 (BioGRID) [PMID 33961781]; HSP90AB1 (BioGRID) [PMID 33961781]; HSPA8 (IntAct/BioGRID) [PMID 28514442, 33961781]; HSPB1 (BioGRID) [PMID 33961781]; HSPB8 (BioGRID) [PMID 33961781]; IFT122 (BioGRID) [PMID 33961781]; IFT140 (BioGRID) [PMID 33961781]; INTS1 (BioGRID) [PMID 33961781]; INTS14 (BioGRID) [PMID 33961781]; INTS3 (BioGRID) [PMID 33961781]; IQGAP3 (BioGRID) [PMID 33961781]; IQSEC1 (BioGRID) [PMID 33961781].
NPAS1 interacts with IRAK1 (BioGRID) [PMID 33961781]; IRF2BP1 (BioGRID) [PMID 33961781]; ITPKC (BioGRID) [PMID 33961781]; KANK2 (BioGRID) [PMID 33961781]; KCTD3 (BioGRID) [PMID 33961781]; KIAA1671 (BioGRID) [PMID 33961781]; KIF11 (BioGRID) [PMID 33961781]; KIFBP (BioGRID) [PMID 33961781]; KLHL26 (BioGRID) [PMID 33961781]; KNL1 (BioGRID) [PMID 33961781]; LARP4B (BioGRID) [PMID 33961781]; LRBA (BioGRID) [PMID 33961781]; LSS (BioGRID) [PMID 33961781]; MAD1L1 (BioGRID) [PMID 33961781]; MAGED1 (BioGRID) [PMID 33961781]; MAGED2 (BioGRID) [PMID 33961781]; MAP2K2 (BioGRID) [PMID 33961781]; MAP2K7 (BioGRID) [PMID 33961781]; MAP7D1 (BioGRID) [PMID 33961781]; MAPRE2 (BioGRID) [PMID 33961781]; MARCHF7 (BioGRID) [PMID 33961781]; MCM3 (BioGRID) [PMID 33961781]; MCM7 (BioGRID) [PMID 33961781]; MCMBP (BioGRID) [PMID 33961781]; MED13L (BioGRID) [PMID 33961781].
NPAS1 interacts with MEX3D (BioGRID) [PMID 33961781]; MICAL1 (BioGRID) [PMID 33961781]; MISP (BioGRID) [PMID 33961781]; MKS1 (BioGRID) [PMID 33961781]; MLF1 (BioGRID) [PMID 33961781]; MLF2 (BioGRID) [PMID 33961781]; MTR (BioGRID) [PMID 33961781]; MTUS1 (BioGRID) [PMID 33961781]; MYO19 (BioGRID) [PMID 33961781]; N4BP2 (BioGRID) [PMID 33961781]; N4BP2L2 (BioGRID) [PMID 33961781]; NAB2 (BioGRID) [PMID 33961781]; NACC2 (BioGRID) [PMID 33961781]; NCAPD2 (BioGRID) [PMID 33961781]; NCDN (BioGRID) [PMID 33961781]; NCOR2 (BioGRID) [PMID 33961781]; NEIL2 (BioGRID) [PMID 33961781]; NES (BioGRID) [PMID 33961781]; NFKB1 (BioGRID) [PMID 33961781]; NFKB2 (BioGRID) [PMID 33961781]; NHSL2 (BioGRID) [PMID 33961781]; NKIRAS2 (BioGRID) [PMID 33961781]; NLRP2 (BioGRID) [PMID 33961781]; NUF2 (BioGRID) [PMID 33961781]; OBI1 (BioGRID) [PMID 33961781].
NPAS1 interacts with ODAD2 (BioGRID) [PMID 33961781]; PANK4 (BioGRID) [PMID 33961781]; PASK (BioGRID) [PMID 33961781]; PDE4B (BioGRID) [PMID 33961781]; PDXDC1 (BioGRID) [PMID 33961781]; PER1 (BioGRID) [PMID 33961781]; PEX1 (BioGRID) [PMID 33961781]; PEX5 (BioGRID) [PMID 33961781]; PEX6 (BioGRID) [PMID 33961781]; PHC3 (BioGRID) [PMID 33961781]; PHLDA1 (BioGRID) [PMID 33961781]; PI4K2B (BioGRID) [PMID 33961781]; PJA2 (BioGRID) [PMID 33961781]; PLEKHG4 (BioGRID) [PMID 33961781]; PMS1 (BioGRID) [PMID 33961781]; POGK (BioGRID) [PMID 33961781]; POLA2 (BioGRID) [PMID 33961781]; POLD1 (BioGRID) [PMID 33961781]; POLE (BioGRID) [PMID 33961781]; PPFIBP1 (BioGRID) [PMID 33961781]; PPP2R1B (BioGRID) [PMID 33961781]; PPP6R1 (IntAct/BioGRID) [PMID 28514442, 33961781]; PPP6R2 (BioGRID) [PMID 33961781]; PRKACB (IntAct/BioGRID) [PMID 28514442, 33961781]; PRUNE1 (IntAct/BioGRID) [PMID 28514442, 33961781].
NPAS1 interacts with PSD3 (BioGRID) [PMID 33961781]; QRICH1 (BioGRID) [PMID 33961781]; QSER1 (BioGRID) [PMID 33961781]; RAD17 (BioGRID) [PMID 33961781]; RAF1 (BioGRID) [PMID 33961781]; RCN2 (BioGRID) [PMID 33961781]; RFXANK (BioGRID) [PMID 33961781]; RGL3 (BioGRID) [PMID 33961781]; RGPD5 (BioGRID) [PMID 33961781]; RGPD6 (BioGRID) [PMID 33961781]; RGPD8 (BioGRID) [PMID 33961781]; RHPN2 (BioGRID) [PMID 33961781]; RIN1 (BioGRID) [PMID 33961781]; RLIM (BioGRID) [PMID 33961781]; RNF31 (BioGRID) [PMID 33961781]; RPS6KA4 (BioGRID) [PMID 33961781]; SAMD1 (BioGRID) [PMID 33961781]; SAV1 (BioGRID) [PMID 33961781]; SEC23IP (BioGRID) [PMID 33961781]; SMG7 (IntAct/BioGRID) [PMID 28514442, 33961781]; SMG8 (BioGRID) [PMID 33961781]; SMYD4 (BioGRID) [PMID 33961781]; SNX3 (BioGRID) [PMID 33961781]; SNX4 (BioGRID) [PMID 33961781]; SNX6 (BioGRID) [PMID 33961781].
NPAS1 interacts with SPC24 (BioGRID) [PMID 33961781]; SPG11 (BioGRID) [PMID 33961781]; STAT1 (BioGRID) [PMID 33961781]; STAT2 (BioGRID) [PMID 33961781]; STIL (BioGRID) [PMID 33961781]; STK26 (BioGRID) [PMID 33961781]; STUB1 (BioGRID) [PMID 33961781]; STXBP4 (BioGRID) [PMID 33961781]; TAF1 (BioGRID) [PMID 33961781]; TBC1D15 (BioGRID) [PMID 33961781]; TBC1D2B (BioGRID) [PMID 33961781]; TCF7L2 (BioGRID) [PMID 33961781]; TFCP2 (BioGRID) [PMID 33961781]; THBS1 (BioGRID) [PMID 33961781]; TLE5 (BioGRID) [PMID 33961781]; TNS4 (BioGRID) [PMID 33961781]; TOMM34 (BioGRID) [PMID 33961781]; TONSL (BioGRID) [PMID 33961781]; TRIM65 (BioGRID) [PMID 33961781]; TRIP12 (BioGRID) [PMID 33961781]; TSPYL1 (BioGRID) [PMID 33961781]; TSTD2 (BioGRID) [PMID 33961781]; TTC8 (BioGRID) [PMID 33961781]; TUBA1A (BioGRID) [PMID 33961781]; TUBA1C (BioGRID) [PMID 33961781].
NPAS1 interacts with TUBB (BioGRID) [PMID 33961781]; TUBB1 (IntAct/BioGRID) [PMID 28514442, 33961781]; TUBB3 (IntAct/BioGRID) [PMID 28514442, 33961781]; TUBGCP2 (BioGRID) [PMID 33961781]; UBXN6 (BioGRID) [PMID 33961781]; USP4 (BioGRID) [PMID 33961781]; VCPIP1 (BioGRID) [PMID 33961781]; VPS16 (BioGRID) [PMID 33961781]; VPS33A (BioGRID) [PMID 33961781]; VPS45 (BioGRID) [PMID 33961781]; WASHC5 (BioGRID) [PMID 33961781]; WDR59 (BioGRID) [PMID 33961781]; WDR74 (BioGRID) [PMID 33961781]; WDR81 (BioGRID) [PMID 33961781]; WRAP53 (BioGRID) [PMID 33961781]; YTHDF1 (BioGRID) [PMID 33961781]; ZNF131 (BioGRID) [PMID 33961781]; ZNF507 (BioGRID) [PMID 33961781]; ZNG1A (BioGRID) [PMID 33961781]; ZWINT (BioGRID) [PMID 33961781].